UNCX (UNC homeobox)
Homo sapiens, ChEA3 tissue library, fibroblast

Content: genes co-expressed with the factor in samples of this tissue

Co-expressed genes (300):
RP13-77O11.8, SSX15P, WNT6, SSX1, NKX1-1, CRHR1, LY6H, ADGRB1, SSTR5, CRTAC1, HMX1, TMEM132E, CPLX1, BHLHE23, SS18, PAX7, TPPP, PADI2, SSX19P, TRIM67, AC138647.1, GCGR, CDX2, ZDHHC11B, TPSP2,
HCN2, SCGB1C2, PRSS29P, LA16C-349E11.1, MAGEC1, CHST8, FMO11P, C2CD4C, DLK1, NXPH4, CHRNA4, CACNA1H, SCGB1C1, CACNA1G, GRIK3, HOXC13, SLC6A1, SULF2, JAG2, RP11-218E15.1, FEV, HS3ST6, SORCS2, TBX1, EN2,
PDX1, EEF1A2, EPOP, NKAIN4, LGI3, CAMK2N2, KRT17P6, SOX8, IGKV2-14, SHANK1, SHISA8, KRT81, ITGA9, CNTFR, GLI1, AMIGO2, FGFR3, CEBPA, LBX1, SMIM45, MGAT5B, EFNA3, TMEM59L, MPP2, ESPN,
KCNH3, KCNJ4, MEIKIN, C1QL2, CTD-2587H24.4, UNC5A, LHX2, ABLIM1, SPOCK2, TLX3, CD7, WNT1, PAX2, WNT10B, OR2F1, JCAD, FOXP4, AQP12A, NEU4, PRPH, EDAR, VSTM2L, GAL3ST2, TBC1D3E, SLC32A1,
CALY, SEZ6L, CNN2P10, NPTXR, FBXL16, EPHA8, IGKV2D-14, C14orf180, NGFR, MAPK8IP2, GBX1, NKX2-4, RAP1GAP, ABCA7, LONRF3, IGHV3-74, NPAS1, NKX2-5, ISLR2, PRRT4, MYEOV, APC2, GALNT18, CLSTN3, RPL8,
RPS2P5, C1QL4, DNAH10, ICAM5, ARHGAP39, HPCAL4, MTCO1P12, IQCJ-SCHIP1, APLP1, FBXL19, GATA3, CASR, BOP1, EDN3, VSTM2B, ASPNAT, CCDC106, SEMA3F, SPINK2, RTP3, CUX2, ADGRB2, SSPOP, SCRT1, KRTAP1-4,
FOXC1, ABCC8, GRIN1, HAPLN2, ZNF703, REEP2, LRRC4B, SIAH1P1, DIPK1B, MYBL2, RP11-87O11.1, PKM, SNAI1P1, SLC25A10, RBM42, SOHLH1, TLE2, CRYBA2, IGF2, PPFIA3, MANEAL, ESX1, OLFM2, RTN4R, KCNH1,
LMX1B, SEPTIN5, NANOS2, RET, CALCA, RNF40, KIFC2, PNMA8A, BARHL2, DUSP15, ADCY5, NRGN, INPP5J, BCL2, KRT80, SLC22A17, FGF3, RP11-388K12.3, RP11-368M16.7, CHD5, TLE1, RPS20P23, LTK, NOMO2, MAFA,
KRT85, MAGEC2, AMBN, USP11, HOXB9, ANKH, RP11-364B14.3, PAPPA, DUSP9, RPS6KA1, MAZ, PRDM13, ZNF768, OLIG1, TRMT112P7, CDH23, BCOR, PITPNM1, HELT, EGFLAM, RTN4RL2, RP11-683L23.6, ATP2B3, CHRM4, DHX30,
COL5A1, DACT1, CKB, TRPM2, TSPEAR, PTH1R, KLC2, LONP1, TLX1, FAM171A2, PLD3, SHISA7, OOSP1P1, GDI1, CD207, OR9A4, CADM4, MAP3K11, UPK3A, COL25A1, ALPL, AC007326.9, RPS2, CDKN2A, TSPY13P,
RP11-392L5.2, TRBV24OR9-2, FOXO6, KCNK4, RP4-639J15.2, FOXN4, RP11-347H15.6, PPP1R14C, LL0XNC01-177E8.2, RECQL4, TRBV20OR9-2, MAGEA6, ZFTRAF1, OR2L5, KB-1269D1.8, MAGEA11, RELL2, OR7E106P, ZNF467, RP11-69A21.2, H1-10, LRFN4, RP11-47A17.2, OTX1, EFNA2,
ECEL1, GLYATL3, BAHD1, MS4A4A, RP1-127L4.10, CBFA2T3, MRPL12, EFNB3, RP11-3J11.1, FLT4, CNN1, DHX37, PRAMEF7, RNF167, ZNF503, POU4F1, NCDN, RTN2, LMTK3, RHOU, PRTN3, SNRNP200, ADGRL1, RAX, RP11-472G23.3
